Organism: Homo sapiens
Source: Harmonizome dataset TargetScan Predicted Nonconserved microRNA Targets
Set type: microRNA
Association: target gene-microRNA associations predicted using nonconserved miRNA seed sequences
Measurement: association by computational motif search

Genes (743):
SPAG11A, PDPN, GATA5, KLK6, IFI30, PRPS1, NHERF1, IL23A, ADAMTS15, NOP9, PBLD, EGFR, KRT5, ANAPC13, TFAP4, PIWIL3, CIITA, PCP4L1, PIWIL4, ONECUT2, CENPP, PPIA, PRAF2, TRIM13, FCRLA,
CFAP251, SEPTIN9, NRN1, ABCC12, PRR34, SH3BP4, SARDH, SNX20, SLC52A1, PPM1L, SYNJ2BP, ZMYND8, NME4, SMDT1, SYT5, ARHGAP23, TEX35, NEUROD6, ZNF584, PIGL, SCG2, ERAP1, NEUROG3, CCL21, PODXL,
RHOJ, GNL1, ZSCAN5B, BMP2, ADPRH, TWIST2, GP6, CAPN6, VAC14, NPPA, C11orf86, PLXNA4, EIF6, SPRY4, LBX2, ZNF333, LRRC32, C3orf22, CRHR1, PACSIN1, SLC6A4, OXT, KDM6B, PROK2, EXTL3,
PLXNB2, SPHK1, DBF4B, NAIP, SUZ12, ITPKB, VIT, TMEM253, GFAP, QARS, SLC46A1, INHA, NISCH, HMGA2, AZGP1, MAP3K13, PLP2, TMEM92, MSLN, RC3H1, FOXI1, SDR42E1, GLDC, CYP11A1, DDX39A,
SLC5A8, PIP4K2B, HLA-DRA, TP63, WIPF3, EBLN2, NAA50, LSMEM2, CKM, OTOP2, C11orf16, NCOA7, BCAM, FLOT1, LINC03122, RFC2, HSD17B14, KCNS2, HMGXB3, SIX3, CDKN1A, IGFL1, MSI1, MRPL2, GAST,
KRTAP4-4, ANXA5, TRIM62, ERAL1, ITPK1, CD83, SLC8A3, CELSR3, SLX4, RAB3IL1, ST14, ARHGAP27, ADRA1A, HVCN1, NALF2, BMP1, GNAO1, RAVER1, SGSM2, TMEM150A, PATZ1, SCRT1, KLF15, TOM1L2, THAP8,
VDAC1, GFRA3, ELOVL1, TMEM198, TPM2, CELF1, CHST14, HCLS1, CNNM1, XRCC2, MAPK3, SMAP1, RNF185, TMEM63C, COL6A2, TMEM63B, DLX3, GPC1, BCL2L10, CES4A, AKNA, CYTH4, NRAS, LRRTM1, RCVRN,
KPRP, ASB16-AS1, MAB21L2, AIF1L, SFTPA1, SSBP3, SKAP1, ZNF275, ZNF22-AS1, PCYT1B, MYO7B, DCLRE1C, PELI3, ARL2, ACTR1A, MAP3K2, TMEM181, ACTB, TOR2A, FZD7, MEOX1, MASP2, SCNN1B, PML, PGAP2,
DSCAML1, PANX2, CSGALNACT1, PHF19, SIDT2, CELF3, GRIN2D, ZSCAN20, ADAMTS10, AR, ENTPD2, LOC100506688, ZNF703, SLC13A2, PUM2, PIAS1, ST6GAL1, CAVIN1, RAD23A, WDR6, IKZF1, LMOD1, GPS2, GSG1, PLTP,
SLC8A2, DDX3Y, ELL2, TXLNA, CAMKK2, ARF3, NFYA, PIGZ, OVOL2, C19orf84, SYNGAP1, GABBR1, SELENOW, ZNF530, FOXA2, COL20A1, MAN1C1, SYNPO2L, PFKFB3, COX6B1, MPDZ, NRGN, PAX5, ARRB1, DDN,
TBC1D10B, SPEG, TPM4, NCBP3, OSCAR, ZSCAN2, SPSB4, VWA5B2, UCN, TNS1, MPPED2, SACK1A, MTMR14, SHF, FAM177B, MRPS18A, CALB2, RPS6KA4, HDAC9, COL15A1, SAP130, ZNF771, TENT5B, UBLCP1, S1PR1,
MUCL3, AXL, S1PR4, FAM193A, MYL3, SLC27A5, CELF6, MAPRE2, CENPB, LMNB2, NR3C1, PRTG, TTYH3, STING1, SLC25A22, PCDHGA11, TEN1, TRARG1, HACD3, PCDHGA12, UST, CISD3, COA4, ARHGAP35, TRIM41,
PCDHGA5, PDLIM7, RTN4, EPN1, PCDHGB3, CA12, ZNF324, DPP9-AS1, HSPB6, PCDHGA4, TRIM26, PCDHGA7, PRKACA, PCDHGA6, PCDHGA3, NUTM2G, PCDHGA2, PCDHGA8, VSX2, POTEF, PCDHGC3, BCL2L1, RORC, ENDOV, ARHGAP25,
PCDHGB2, PCDHGB1, PCDHGB7, PCDHGB6, PCDHGB5, PCDHGB4, RND2, TFE3, STK10, ABTB1, PCDHGC4, PCDHGA10, MAPK8IP2, LY6D, PCDHGA1, PCDHGA9, SFTPA2, CYP2W1, LDB3, PCDHGC5, DDX39B, CDC42EP4, CAPN1, ZBTB7B, NXNL1,
SOD3, SH3BP5L, GRAMD4, SCG3, MGRN1, LINGO4, SORBS3, B3GNT2, OGDH, MAP3K12, DAGLA, LINC02909, P2RX2, RNF182, VAMP2, FHL3, STIM1, DIAPH2, EPHA8, ANO2, SLC2A5, CHPF, SELENON, KLF2, ZBED3,
TOM1, GLRX, SMG1, PRKCG, SMG9, CEACAM19, KCNC4, PLEKHG5, ACADS, ZNF385C, HOXC4, CYB561A3, CD79B, POLR1D, MAP3K3, UGT3A1, GDAP1L1, FGD1, MDFI, MIF, BAIAP3, CLN3, ACBD4, ZDHHC12, RFFL,
SP7, FRMD1, MAPKAPK3, MYNN, PIK3R2, TP53I3, MSRB1, MDGA1, ZFR2, LGALS9C, INPP5E, HLA-A, RNF40, ZNF195, BCL7B, GGA1, GUCD1, CSDC2, ZDHHC8, KRT81, SSTR5, WTIP, UBAP2, RFNG, SLCO2B1,
NOS1, CSRP1, FASN, POR, LRPAP1, CDSN, SLC43A3, POM121L12, A4GALT, CMTM5, KRT3, S100A1, GP1BB, ZAP70, TOMM40, TCF21, CBX6, ANKRD28, ZNF554, ZNF614, ELN, ATP6V1B1, GFI1B, MMP25, REXO1L1P,
WNT7B, TRPV6, MC1R, JPH1, ARK2N, TEKT4P2, PARVB, PITPNM2, TIMM13, ZNF529, GIPC3, USF2, PRRC2B, NCMAP, CARINH, HIVEP3, APC2, NUCB1, GHRHR, EHD2, PTPRN2, ATP2B4, TINAGL1, PCDHB9, MOSPD3,
QKI, AKAP6, FGFRL1, EPS15L1, ATP5MF, NRROS, SCRIB, VIPR1, KCNK5, NEURL1B, DCAF16, TSR2, TULP3, EPHB4, NAV2, LGALS9, SPATA33, SYNDIG1, PTPA, CFAP57, CCDC39, SYNGR3, PSCA, KCTD7, DLX6,
KANK2, TMEM174, ZC3H12A, HLA-DQB1, SMIM24, SLC15A1, ACTC1, HDAC7, PRX, ADAM22, EIF4EBP1, TCN2, POLR2D, REG4, ANGEL1, ITFG2, HCP5, WDR77, PRSS33, MAPKAPK2, HOXB13, CLEC2L, RANGRF, SZT2, WDFY2,
PA2G4, GARRE1, PELI1, SMG6, IFFO2, GORASP1, TMEM52, GAREM2, ACSS1, COPS7A, CBX8, FBXO31, ADRA2B, DVL3, SCMH1, RFX1, WDR7, MFAP2, FCHO1, C1QTNF8, PALM, MAPK9, H2BW2, TBKBP1, ZIC2,
IMPACT, NAPA, SMURF1, CLUH, MARCHF9, BPIFB2, ZBTB7A, ID3, DMRT1, WDR1, ANKLE1, CACNG2, CD86, ASH1L, SPAG11B, CDC42BPB, UBXN6, SLC7A8, CARM1, AMZ1, SMG5, IGSF1, CTNNBIP1, KRABD3, UBAP2L,
CASKIN1, TESK2, MCRIP1, INA, LMAN2L, ZNF716, NKAIN4, PDS5A, NECTIN2, CNN1, DOCK3, HES2, C19orf53, GPX3, RAX2, SPNS1, LHPP, PLIN4, KCTD17, SZRD1, PLA2G6, TMEM25, LINC02693, FAM174C, SIGLEC10,
RS1, CACNA1C, EIF2AK2, MAP1B, LRRC47, GGPS1, CCL16, RHOF, CELSR2, DISP3, C19orf44, KSR2, TTLL12, CCND1, LRRC55, CDHR5, XKR9, TERT, NME3, GABARAPL1, HCFC1, KCNIP2, PLA2G4F, ARPC4, FGF5,
NYAP1, SH3PXD2A, C15orf62, MAP4K2, POGZ, FSTL3, FOXN4, C20orf203, FOXP4, TPRG1L, HPCA, MPP2, DRP2, RER1, AGFG2, CHRNE, RIN3, MEX3A, MAP2K5, CORO2B, LSM12, HSPA12B, SHANK2, WIPF2, OTUD5,
ZNF445, KRT32, CLEC4M, STX1B, SCARF2, LHX3, TMEM255A, LRP1, TRAPPC9, TMT1A, ZNF90, CASR, CD109, SECTM1, ACHE, MIR1915HG, ZC3H3, PRRG1, KCNG1, USH1G, FLNC, ASCL1, NSMF, FAM86B1, NPRL3,
FBLN1, SENP6, GYPC, MID1IP1, SEPTIN6, SMARCB1, MTHFSD, UQCC3, SMYD5, PLEKHA7, FAM86C1P, STK24, TMEM105, RANBP3, TSPAN10, NSD1, ATP8A2, HSPG2, PDCD1, SLC9A4, DCAF7, ZNF664-RFLNA, RAC2, LRRC10B, SLC9A1,
COX10, C1QTNF1, PPP3R2, UNC5C, GNL3L, SELP, CALM3, OSBPL5, RALBP1, MEF2D, LBH, ARVCF, UCK1, TREML4, FKBP7, NKAIN1, RFLNA, DGKD, PFKFB4, PPP2R5C, LRRC3B, RCC2, EEF2KMT, UBTF, XKR5,
RHBDF2, ITGA3, TMCO1, OR7D2, FADS2, ZNF436, MEGF8, SNAI1, HELZ2, SMOC2, ANO6, TOX2, PXN, KLHDC7B, AHNAK, HIP1R, TTC31, DRC4

Gene list: hsa-miR-4651
Link: http://www.targetscan.org/cgi-bin/targetscan/vert_70/targetscan.cgi?mirg=hsa-miR-4651
